# Glomerulosclerosis

Organism: Homo sapiens
Source: miEAA, MNDR precursor

microRNAs (1):
- hsa-mir-30a
